Transcription factor: ZNF610 (zinc finger protein 610)
Species: Homo sapiens
Database: ChEA3 tissue library, ovary
Content: genes co-expressed with the factor in samples of this tissue

Co-expressed genes (300):
ZNF880, ZNF528, SLX4IP, ZNF649, ZNF732, KCTD16, CCDC28A, ZNF468, FBXL13, RPS27P25, WHAMMP2, RP11-420K14.6, RP11-1415C14.4, RP11-126O22.9, SRP72P2, ZNF253, RP11-556O9.4, PTP4A2, RP11-6L6.2, AK2P2, SYNDIG1L, RP11-671E7.1, ZNF701, CCDC42, RP1-224A6.8,
MTCO3P31, TBL1Y, RP11-249L12.1, KRTAP21-4P, CRYZP1, ZNF606, RP11-184I16.3, RPL7P52, ATP6AP1L, RP11-986E7.2, RP11-106E7.1, CEACAMP6, AKAP3, LRRC34P1, BRI3BPP1, STARP1, AC005033.6, BNIP3P39, MESTP3, GSTM3P2, VPS26BP1, PRSS41, RP11-409K15.1, THUMPD1, RPL23AP74,
ZNF350, IMMTP1, AC006195.2, ACKR2, RPEP3, LIPT1P1, ANKRD45, RP1-168P16.3, HNRNPCP1, DBF4P1, RP11-62E14.2, RPL31P60, YBX1P10, CISH, C3orf85, ELL2P1, H3C9P, RP11-622C24.1, ZIK1, MPRIPP1, IMP3P2, CTA-963H5.5, ZNF160, TXLNB, CTD-3105H18.14,
GAPDHP15, ZFP69B, HLA-J, RP11-311D14.1, ZNF774, RP11-524L6.2, UPF3AP2, RS1, ZNF816, RNF183, ZNF738, ZNF227, NDUFAF7, RP11-62C3.8, RP13-644M16.1, CTD-2245F17.3, VDAC1P1, OR2L1P, RPL4P6, LRRC37A6P, HSP90AA4P, ALDH7A1P1, SESN1, RPL7P49, RP11-77K12.5,
FRG1BP, ZC3H10, RP11-578F21.4, ZNF286B, ZNF252P, ZNF429, PTTG3P, EIF4BP6, GPR149, MTERF1, POLI, RP11-325P15.2, SLC30A7, FSD1L, GZF1, ZNF615, NDST3, SREK1, ZNF155, EEF1A1P25, ZNF708, LIPE, GLUD1P3, EIF4BP3, CTD-2514C3.1,
ZNF268, GUCA1A, THUMPD1P1, RP3-468K18.7, OR5P3, RP11-454P7.3, AC017081.1, AC017081.3, ZIC3, ELAC1, RP11-8H2.1, MILR1, HERPUD2, CSTPP1, LSM14A, ZNF417, EEF1AKMT2, PDZPH1P, FANK1, GATC, MTCO1P28, RO60, RP11-155G15.3, GATAD2B, LL0XNC01-221F2.2,
KRT18P60, LDHAL6FP, GRK7, RP1-274L7.4, GATAD1, CD226, ZNF808, AC002429.5, HTATSF1P1, ADAD2, CXADR, ZNF543, AC159540.14, HDHD2, ZSCAN30, ZNF765, ZNF613, TMEM50B, ZNF525, RP11-606M12.1, FTMT, SPATA32, TPH1, RWDD3, USP54,
AL590235.1, AC018638.1, NEK11, TMBIM4, ZNF99, AC004158.1, NCBP1, MEAF6, KBTBD3, RP11-134E15.2, ZNF600, NAPB, LMBRD1, ZNF551, MTND1P10, PLPP4, NTPCR, NPM1P30, ZNF680, ZNF879, ZNF560, ZFP28, ZNF614, ZNF626, RP11-440J4.2,
CTD-2331H12.5, ARL15, CDK3, DYNLT3, RP11-640M9.4, PPP2R5C, RPE, FAM204A, RBBP4P2, CACYBPP2, RARS2, AC108925.1, ENTR1P2, ZNF836, ZNF28, TRGV2, RP11-1319K7.1, RP11-195E2.2, CMC2, RBM7, FRS2, ZNF875, EIF4EP1, ZNF845, PCNP,
CRYZL1, IFT70A, STXBP3, ZNF140, PRSS16, PPIL6, ZNF93, CFAP300, BCORP1, ZNF138, ZBTB41, TLR3, CTD-2033D24.2, ZNF432, ETNK1, ZMYM6, RP11-467H10.1, ZNF561, PPP1R9A, ZNF559, XKRX, C9orf78, ZNF84, SGPL1, CEPT1,
ZNF69, ZSCAN31, HBP1, RP11-101E3.5, RBBP4, SHOC2, RP11-526A4.1, MTND4P15, FNIP1, MPZL2, RASSF6, HMGCL, ZNF254, AC002069.5, TSLIG1, ALG10B, ARL14EP, GAPDHP55, YPEL5, AC007256.5, ZNF137P, PTGES3L, CD164, ZNF721, MIER1,
C6orf62, RP11-540B6.2, ZNF418, ADD3, PPP4R1L, BAG5, ZNF487, KRCC1, RP11-488L18.4, RP5-1021I20.4, RWDD4P2, CH17-472G23.2, TLK1, ARID5B, SHROOM3, RP11-815J4.6, ZNF571, AC109829.2, ZNF229, ZNF730, BROX, XPOTP1, TTC6, ZNF585B, ZNF75D
